Organism: Xenopus tropicalis
Source: Alliance of Genome Resources disease annotations
Evidence codes: IEA electronic annotation

Associated genes (1):
- xiap (X-linked inhibitor of apoptosis): implicated via orthology, IEA based on XIAP (Hsa)

Disease: X-linked lymphoproliferative syndrome 2
A lymphoproliferative syndrome characterized by X-linked inheritance, immune dysregulation after viral infect that may include lymphohystiocytosis, hypogammaglobulinemia and/or splenomegaly and that has material basis in mutation in the XIAP gene on chromosome Xq25.
Identifier: DOID:0060706
Synonyms: XIAP deficiency; XIAP-RELATED DISORDER; X-LINKED LYMPHOPROLIFERATIVE DISEASE DUE TO XIAP DEFICIENCY; XLP2
Parent terms: is a lymphoproliferative syndrome; is a X-linked recessive disease
